Organism: Homo sapiens
Source: Orphanet rare diseases and associated genes

Associated genes (1):
- ATXN3 (ataxin 3): disease-causing germline mutation(s)

Disease: Machado-Joseph disease type 1
Machado-Joseph disease type 1 is a rare, usually severe subtype of Machado-Joseph disease (SCA3/MJD) characterized by the presence of marked pyramidal and extrapyramidal signs.
Identifier: ORPHA:276238
Parent terms: is a Spinocerebellar ataxia type 3
